Organism: Homo sapiens
Source: miEAA, GO Annotations indirect mature

microRNAs (211):
hsa-miR-548t-3p, hsa-miR-877-3p, hsa-miR-1277-5p, hsa-miR-1343-5p, hsa-miR-4516, hsa-miR-6828-5p, hsa-let-7g-5p, hsa-miR-1276, hsa-miR-3689b-3p, hsa-miR-1252-3p, hsa-miR-6873-5p, hsa-miR-5187-5p, hsa-miR-3689c, hsa-miR-6758-5p, hsa-miR-3121-3p, hsa-miR-6083, hsa-miR-3127-5p, hsa-miR-190a-3p, hsa-miR-4768-3p, hsa-miR-92a-2-5p, hsa-miR-375-3p, hsa-miR-3175, hsa-let-7a-5p, hsa-miR-513c-3p, hsa-miR-34b-3p,
hsa-miR-202-3p, hsa-miR-1265, hsa-miR-6790-5p, hsa-miR-4280, hsa-miR-6875-5p, hsa-miR-6499-3p, hsa-miR-548aa, hsa-miR-3609, hsa-miR-548t-5p, hsa-miR-4458, hsa-miR-340-3p, hsa-miR-944, hsa-miR-27b-5p, hsa-miR-30e-3p, hsa-miR-548az-5p, hsa-miR-98-5p, hsa-miR-6769a-3p, hsa-miR-2392, hsa-let-7c-5p, hsa-miR-519d-3p, hsa-miR-3150b-3p, hsa-miR-381-5p, hsa-miR-548av-5p, hsa-miR-4649-3p, hsa-miR-30a-5p,
hsa-miR-6728-5p, hsa-miR-940, hsa-miR-5693, hsa-miR-548o-3p, hsa-miR-30d-3p, hsa-miR-93-5p, hsa-miR-541-3p, hsa-miR-548bb-3p, hsa-miR-2681-3p, hsa-miR-20a-5p, hsa-miR-6511a-5p, hsa-miR-526b-3p, hsa-miR-4500, hsa-miR-149-3p, hsa-miR-601, hsa-miR-3928-3p, hsa-miR-548z, hsa-miR-106a-5p, hsa-miR-3126-5p, hsa-miR-6756-5p, hsa-miR-654-5p, hsa-miR-503-3p, hsa-miR-410-3p, hsa-miR-24-3p, hsa-miR-3659,
hsa-miR-1323, hsa-let-7b-5p, hsa-miR-6823-5p, hsa-miR-671-5p, hsa-miR-939-5p, hsa-miR-545-5p, hsa-miR-1233-5p, hsa-miR-6883-5p, hsa-miR-193a-3p, hsa-let-7e-5p, hsa-miR-615-3p, hsa-miR-4658, hsa-miR-4434, hsa-miR-5703, hsa-miR-4284, hsa-miR-4323, hsa-miR-155-5p, hsa-miR-6770-5p, hsa-miR-765, hsa-miR-548k, hsa-miR-4654, hsa-let-7i-5p, hsa-miR-30b-3p, hsa-miR-3662, hsa-miR-423-5p,
hsa-miR-6077, hsa-miR-224-3p, hsa-miR-6753-5p, hsa-miR-5582-3p, hsa-miR-378a-3p, hsa-miR-1225-5p, hsa-miR-216a-3p, hsa-miR-6808-5p, hsa-miR-455-3p, hsa-miR-5584-5p, hsa-miR-4693-5p, hsa-miR-522-3p, hsa-miR-1827, hsa-miR-4648, hsa-miR-1273h-5p, hsa-miR-6834-5p, hsa-miR-320a-3p, hsa-miR-574-5p, hsa-miR-548ac, hsa-miR-491-5p, hsa-miR-6133, hsa-miR-6779-5p, hsa-miR-374c-3p, hsa-miR-651-3p, hsa-miR-5011-5p,
hsa-let-7d-5p, hsa-miR-1255b-5p, hsa-miR-4769-5p, hsa-miR-30a-3p, hsa-miR-548h-3p, hsa-miR-548ah-5p, hsa-miR-3189-5p, hsa-miR-6763-5p, hsa-miR-6785-5p, hsa-miR-134-3p, hsa-miR-7114-5p, hsa-miR-511-3p, hsa-miR-4650-3p, hsa-miR-3157-5p, hsa-miR-490-5p, hsa-miR-4537, hsa-miR-6799-5p, hsa-miR-4796-3p, hsa-miR-20b-5p, hsa-miR-1229-3p, hsa-miR-3681-3p, hsa-miR-4737, hsa-miR-1278, hsa-miR-4318, hsa-miR-4510,
hsa-miR-6744-5p, hsa-miR-5692a, hsa-miR-6780a-5p, hsa-let-7f-5p, hsa-miR-7977, hsa-miR-1294, hsa-miR-1255a, hsa-miR-3150a-3p, hsa-miR-1910-3p, hsa-miR-4480, hsa-miR-558, hsa-miR-27a-3p, hsa-miR-6079, hsa-miR-6516-5p, hsa-miR-513a-3p, hsa-miR-3163, hsa-miR-892a, hsa-miR-8062, hsa-miR-22-5p, hsa-miR-6068, hsa-miR-6130, hsa-miR-106b-5p, hsa-miR-193b-3p, hsa-miR-6778-5p, hsa-miR-22-3p,
hsa-miR-6129, hsa-miR-7106-5p, hsa-miR-4722-5p, hsa-miR-3689a-3p, hsa-miR-6769b-5p, hsa-miR-6766-5p, hsa-miR-484, hsa-miR-1229-5p, hsa-miR-8054, hsa-miR-1-3p, hsa-miR-6825-5p, hsa-miR-3943, hsa-miR-3915, hsa-miR-3606-3p, hsa-miR-548ap-3p, hsa-miR-548p, hsa-miR-17-3p, hsa-miR-4728-5p, hsa-miR-590-3p, hsa-miR-3973, hsa-miR-6856-5p, hsa-miR-3192-5p, hsa-miR-6127, hsa-miR-548d-3p, hsa-miR-607,
hsa-miR-128-3p, hsa-miR-3166, hsa-miR-335-3p, hsa-miR-6893-5p, hsa-miR-4784, hsa-miR-493-3p, hsa-miR-934, hsa-miR-2681-5p, hsa-miR-766-5p, hsa-miR-661, hsa-miR-17-5p

microRNA set: regulation of synapse maturation (GO:0090128)
